Term: Hereditary fibrinogen A alpha-chain Amyloidosis
Species: Homo sapiens
Database: DISEASES (Jensen lab), knowledge channel; confidence from 1 to 5
Identifier: AmyCo:19

Genes annotated directly (1):
- FGA (fibrinogen alpha chain): confidence 4, AmyCo
